Set: anteroventral nucleus
Species: Mus musculus
Database: Enrichr library Allen Brain Atlas
Set type: genes expressed above or below the brain average in a brain structure
Resource: http://www.brain-map.org/

Up-regulated or higher (301):
1700024G13Rik, Abca4, Abca9, Acaa2, Acacb, Ace, Adgrg7, ADH1C, Ak7, Aknad1, Mak, Amotl1, Ampd1, Ankrd44, Ap4m1, Aqp1, Arhgap42, Arl5c, Artn, Atp11a, Atp11c, Atp7a, Avpi1, Awat1, Awat2,
B9d1, Bloc1s1, C10ORF107, C11ORF88, C15ORF26, C1ORF192, C1ql4, C20ORF96, C2ORF40, C9ORF117, C9ORF135, Ca12, Ca14, Ca9, Cab39l, Calml4, Capsl, Ccdc125, Ccdc134, Ccdc136, CCDC169-SOHLH2, Cd53, Cd55, Cd63, Cd9,
Cdhr4, Cfap100, Cfd, Chrna4, Chst10, Cldn1, Cldn2, Clec14a, Clec4d, Clmn, Cnksr3, Cnmd, Cnn3, Col25a1, Col27a1, Col6a6, Col8a2, Col9a3, Crls1, Cryba4, Csrp2, Ctsc, Cuzd1, Cwh43, Cyb5r2,
Dbi, Ddah1, DEFB116, Dlec1, Dnajc3, Dnali1, Drc11, Dsg2, Duox1, Dydc1, Dynlrb2, Dynlt4, Ebi3, Echdc2, Efhc1, Efhc2, Eml3, Enkur, Eno4, Ephx1, Epo, F2r, Fah, Fam151b, Fam91a1,
Far2, Fbxo36, Fem1c, Fhdc1, Fign, Fitm1, Fkbp9, Folr1, Foxa2, Foxj1, Foxm1, Fryl, Fyb2, Gbe1, Rgs16, Gemin6, Ggh, Gjc1, Gkn2, Gnat3, Gpx1, Grid2ip, Grk5, Grm1, Gsn,
Gss, Hesx1, Hfm1, Hnrnph3, Hpgd, Hspg2, Hydin, Iah1, Id1, Id4, Igf1r, Igfbp2, Igfbp5, Igsf9b, Il36a, Inpp4b, Irf8, Itga4, Itgb2, KIAA2018, Krt18, Lamc3, Lamp2, Lef1, Lgals3bp,
LHFP, Limd1, LOC100505767, LOC101929327, Loxl2, Lpo, Lrp10, Lrrc23, Lrrc36, Lrrc46, Lrtm2, Lss, Ly6g5b, Mapk15, Mefv, Mfrp, Mgst2, Mrgprd, Mrpl41, Mrps28, Msx1, Musk, Mxra8, Mycbp, Myo5c,
Naa30, Nanos3, Nectin4, Neurl2, Nfatc1, Nid2, Ntng1, Nwd1, Oca2, Odad1, Odad2, Olr1, Opn4, Or14j1, Or4k5, Or4n5, Or6n1, Osbpl5, Pard6g, Parp4, Pax1, Pbxip1, Pcolce, Pcolce2, Pdia2,
Pdlim4, Pdyn, Pgpep1l, Plekha7, Plekhg1, Pltp, Pnp, Ppfibp1, Ppfibp2, Ppp2r5d, Prkcd, Prkch, Prlr, Prom2, Prox1, Prps2, Ptges3l, Ptpn3, Ptpn4, Qrich2, Ramp3, Rarres2, Rasl11a, Rbfox1, Rbm47,
Rgs20, Rin3, Ripk4, RNASET2, Rora, Rrad, Rrm2, Rspo1, S100a1, S100a13, Samd5, Saxo4, Sema3b, Sema4d, Serpinh1, Sesn2, Sh3d19, Shisal1, Sim1, Slc13a4, Slc16a2, Slc26a11, Slc31a1, Slc39a12, Slc39a13,
Slc5a8, Slco1c1, Slitrk6, Snip1, Sntb1, Sorbs3, Sostdc1, Spag16, Spag8, Spata25, St6galnac2, Stard10, Steap1, Stxbp4, Syt6, Tab3, Tcf7l2, Tekt1, Tekt5, Tgif2, Tifa, Timp3, Tln2, Tmem232, Tmem72,
Tnfaip8, Tnfsf8, Tpd52l1, Triobp, Trpm3, Trpm6, Trpv4, Tssk4, Ttc12, Ttc21a, Ttc36, Ttll10, Ttr, Txndc8, UGT2B7, Vangl1, Vwa3a, Wfdc2, Xkr9, Xrra1, Ybey, Zan, Zic4, Zmat4, ZNF226,
ZNF726

Down-regulated or lower (300):
Nrap, Gpr85, Gnptab, Fuca2, C1d, Vmo1, Iqsec3, Cnr2, Vash1, Gtf2a2, Rnf40, Grtp1, Cdx2, C17ORF62, Pcyox1, Dab1, ZNF623, Brd8, Rimklb, C1qtnf3, Crybb1, Ankrd34a, Scg2, Mat1a, Actr10,
Ndn, C19ORF60, Ilkap, Eml4, Nap1l3, Srpra, Sms, Washc1, Asl, Pex11b, Ldoc1, C12ORF57, Col19a1, Rnf128, Tmem240, Soat2, Trib2, Glyctk, Kcnv2, Mtf2, Gmps, Kcnc4, Prg3, Eddm3b, Serpina12,
Art5, Washc4, Ilf2, Nfxl1, Erp29, Barhl1, Tmem219, Tkfc, Tap2, Gck, Armc8, Dok5, Zdhhc5, Adck5, Wiz, Ints8, Col11a1, Pcsk1, Dcaf4, Dner, Ell3, Gmds, Best2, Hectd2, Gjd2,
Dolk, Xirp1, Proc, Fgr, Mpp4, Amy2b, Svop, Atp5if1, Asb6, Omg, Cln3, Etaa1, Tbata, Gspt2, Hemk2, Ppip5k2, Syt4, Ppp2r2b, Traf7, Naa10, Tcerg1, Rab9, Crhr1, Megf8, Nova1,
C12ORF42, Stom, Arl5b, Chl1, Alg2, Trpc7, Apoc2, Ubl4a, Usp16, Cog5, Lyzl1, Tle1, Rps19, Thoc3, Birc2, Nptx1, Polr1h, Fgb, Ddx39a, Kcnk13, Tyr, Stac2, Eif5, Mfsd6, Gabrg2,
Rps7, Plscr3, Pde3b, Tnfrsf11b, Pgghg, Rpl37a, Cdh18, Prss12, Nudt16, Asphd2, Psme1, Rab26, Ebf1, Uchl5, Gna15, Cabp7, Rragc, Mkln1, Spata7, Lmnb2, Zg16, Tnfrsf21, Bcl10, Rasa1, Gon4l,
Tmed4, Thap1, Cdh23, Plcb3, Taf4b, Tmem11, Efcab7, Arhgef1, Trmt6, Mrps12, Rpp25, Ube2q2, Stard3nl, Ube2v1, Eid2b, Ticam2, Rnf4, Plk5, Gfm2, Ptch1, Zfp622, Acrv1, Itfg1, Paics, Plk4,
Szt2, Zswim3, Pabpc4, Brd3, Slc25a36, L3mbtl4, E2f2, Cnga2, Srgap3, Elmod1, Il2rb, Pcdh7, Grip2, KIAA0196, Rmnd1, Abcb4, Mapk9, Tead2, Cradd, Dph2, Fam162a, Spns2, Sbds, Ankmy2, Garnl3,
Syn3, Mlx, Poc5, Trmt9b, Dnajb12, Rcan1, Ubqln1, Sync, Mrps18c, Setd4, Ryr2, Cbln4, Aasdhppt, Camk2g, Penk, Ccl22, Ephb4, Cdrt4, Birc6, Cntnap4, Hpx, ZNF606, C1ORF21, Mrpl35, Foxb1,
Rassf1, Bnip3, C19ORF43, Slc9a6, Scrg1, Aplnr, Slc4a7, Tmprss6, Col4a2, Hps1, Ccnh, Slc38a7, Gmfb, Pcdh11x, Tle6, Rps12, Zfp697, Hcrtr1, Hsd17b2, Arl5a, Cyb5b, Cnot4, Rax, Cnr1, Mcrip2,
Gfpt2, Bcas2, Enox2, Mnt, Crh, Grpr, Ly9, Cds2, Serpini1, Pold2, Rgs10, Tsc1, Msto1, Cdh20, Sfrp1, Rnf208, Parm1, Insyn2a, Eif4a3, Hdac10, Septin14, Cd274, Ppm1g, Dtx1, Rnft2,
Negr1, Tnni3, C16ORF92, Nutf2, Fhit, Dop1b, Maml3, Adgrl2, Cdkn2b, Has2, Gtf2h2, Tra2b, Slc39a6, Camk1g, Slc35f5, Srfbp1, Mrpl37, Gsc, Psmb1, Lysmd3, Rcl1, Entpd6, Vps26b, Fscn2, Tmem9b
